Organism: Macaca mulatta
Source: Gene Ontology annotations
Aspect: molecular function
Evidence codes: IBA biological aspect of ancestor; IEA electronic annotation

Genes annotated directly (3):
- SNCG (synuclein gamma): enables, IBA
- SNCA (synuclein alpha): enables, IEA; IBA
- SNCB (synuclein beta): enables, IEA; IBA

Genes annotated directly: enables, IEA (5):
ATOX1, ATP7A, COX17, PARK7, PRNP

GO term: cuprous ion binding
Binding to a cuprous ion, copper(1+).
Identifier: GO:1903136
Synonyms: copper(1+) binding; Cu(+) binding; Cu(I) binding
Parent terms: is a copper ion binding
